# hsa-miR-603

Organism: Homo sapiens
Source: Harmonizome dataset TargetScan Predicted Conserved microRNA Targets
Set type: microRNA
Association: target gene-microRNA associations predicted using conserved miRNA seed sequences
Measurement: association by computational motif search

microRNA 603. microRNAs (miRNAs) are short (20-24 nt) non-coding RNAs that are involved in post-transcriptional regulation of gene expression in multicellular organisms by affecting both the stability and translation of mRNAs. miRNAs are transcribed by RNA polymerase II as part of capped and polyadenylated primary transcripts (pri-miRNAs) that can be either protein-coding or non-coding. The primary transcript is cleaved by the Drosha ribonuclease III enzyme to produce an approximately 70-nt stem-loop precursor miRNA (pre-miRNA), which is further cleaved by the cytoplasmic Dicer ribonuclease to generate the mature miRNA and antisense miRNA star (miRNA*) products. The mature miRNA is incorporated into a RNA-induced silencing complex (RISC), which recognizes target mRNAs through imperfect base pairing with the miRNA and most commonly results in translational inhibition or destabilization of the target mRNA. The RefSeq represents the predicted microRNA stem-loop. [provided by RefSeq, Sep 2009] (NCBI Entrez Gene Database, 693188)

Genes (375):
NHS, IGBP1, SP4, RNF19A, AFTPH, PDS5A, MID1, SCAF11, KHDRBS1, PRKCA, GABRB2, SOCS6, ADCYAP1, KDELR2, TMCC1, CSRNP3, DNAJC21, METTL9, RGMB, DSTYK, TPRA1, MMP11, BCL6, AHCTF1, HILPDA,
CERT1, PGM2L1, TBX5, IVL, PPP2R3A, TMEM255A, STRBP, NSG1, MTHFD2L, RAD23B, FASTKD2, PMEPA1, ASXL1, SIM2, DIDO1, RNF139, ID2, BMPR1B, ANKRD17, SPART, FAM120A, ATP10A, SEPTIN8, FOS, ZBTB14,
SIK2, RAD17, STIL, CDYL, CUL1, CTNND1, ATL2, PURB, TENM2, PSIP1, WNT1, MED14, NEUROD6, PTPRN, CEP350, DIS3, SERBP1, UBP1, TIMP3, FBN1, TSPAN14, TRAK1, CLCN5, RGS4, AKAP13,
ELAVL1, USP27X, EIF2AK3, YTHDC1, MOSMO, L1CAM, P2RY13, DNAJC6, PABIR1, TUSC1, FOXO4, LMX1A, FBXO45, NR3C1, ZFX, ABL2, SHANK2, PGAP1, RABGAP1, SPRED2, PHKB, GRIA1, LBH, CMTR1, RBM39,
ZNRF3, SETD7, PCNX1, GRB2, ADCY5, VMA21, KIF5C, VCPIP1, RTL5, MATR3, SNX30, LMO2, PROM1, MSL1, NSRP1, RALGPS2, TMEM35A, RNF214, PPARGC1B, DLGAP4, PLCB1, RPRD2, ZYG11B, PTGFRN, AGBL2,
LHFPL3, MEGF10, GRIK2, PDE4DIP, AP1S2, TACC1, C1GALT1, ARPP19, KDM7A, DCX, UBR3, IREB2, RLIM, SSH1, UBN2, RAI1, UBE2K, CAMK2N2, PDE10A, CDC73, SNRK, DENND5B, PTPN1, MEF2C, SAYSD1,
OAZ2, PRUNE2, ZDHHC7, TBC1D9, ADAMTS9, RHOQ, CSMD1, RAB1A, CHD5, PTCHD1, FAM120C, ANKFY1, TRERF1, CNTN3, CTPS2, KDM5C, CASZ1, ZC3H7B, RNF216, MPO, NAA50, NR2F2, GAS7, NFX1, SRSF2,
ZER1, OTX2, PSMF1, NOG, SMG7, LDLRAD3, TENT4B, SLC8A1, PRPF40A, KRIT1, GAP43, VSX2, ATXN7L3B, UBE2R2, TCF7L1, TSPAN3, FAXC, MIGA2, PHAF1, MTUS2, SPEN, PDE3A, GOSR2, SMARCAD1, TP53INP2,
UQCC1, PAPPA, NFIB, CSNK2A1, SLC11A2, CHMP7, PTPN9, CCDC184, AGAP3, VAPA, ANKIB1, KCMF1, RASL10B, MAPRE1, COXFA4, SYTL4, SYNGAP1, MON2, SLF2, NPNT, CTNNA2, SRGAP3, SGCD, IKZF2, PCSK2,
SHB, PAX6, PHF21A, PCGF2, SSR1, GRIPAP1, EFHD2, SYNRG, FBXW7, UNK, SH3GL2, GNB4, KCNC4, HLF, KMT2D, IPO5, ZDHHC5, ADCY9, SPCS2, NAP1L5, MBNL3, ARL8A, MKRN1, HNRNPA2B1, CBX1,
RASAL2, PPFIA4, DYRK2, GYS1, HECW2, PTBP2, HIF1AN, HMGCLL1, EFR3B, RIMS3, CBX7, PCGF3, KATNAL1, ZNF106, CBX3, SINHCAF, MARCHF3, GRM4, TTC7A, KDM5B, SLC8A2, ITGB3, APBA2, LIN54, TSC1,
TAF1, KPNB1, ATP6V1C1, NCAN, C1orf216, SLAIN2, KPNA4, ZFHX4, SLC31A1, ARL4A, TNRC6B, H3-3B, MYLK, DPYSL3, NLGN1, HNRNPU, FBXO41, CCDC85A, SREK1, MLXIP, ADAM9, AEBP2, PFN2, PCDH10, SHROOM3,
DOC2A, KLHL3, VGLL3, DCUN1D3, COLGALT2, FOXN3, ATG10, GSPT1, LSAMP, ENDOD1, HOXA3, CHST15, CACNA2D2, SRCIN1, GNAI2, HIPK1, RUNX1T1, TMEM201, DOK6, PPP2R2C, NCOA1, THRB, PEA15, SORL1, SLC23A2,
PLAA, BMERB1, BAZ2A, DPYSL5, ZCCHC24, PGAP3, IDE, RAPGEF1, DCAF5, TLN2, PHIP, CELF2, SGPL1, FAM53C, RAB6B, JDP2, NOS1AP, CENPBD1P, DNAJC5, INO80D, POU2F1, E2F1, PDE4D, VAMP2, NTNG1,
BCL11B, LPIN2, RBM33, ZDHHC18, GID4, PLAG1, PPARGC1A, KIF3B, MCF2L, PDE5A, MGAT3, PLCXD3, ONECUT2, SLC5A3, HOOK3, DGCR2, CNOT6L, LCOR, SP1, BMF, SLC35B4, NOTCH2NLA, PEG10, SPRED1, FBXO33

Link: http://www.targetscan.org/cgi-bin/targetscan/vert_70/targetscan.cgi?mirg=hsa-miR-603
